# positive regulation of caveolin-mediated endocytosis (GO:2001288)

Organism: Mus musculus
Source: miEAA, GO Annotations indirect mature

microRNAs (39):
- mmu-miR-1194
- mmu-miR-3089-5p
- mmu-miR-5101
- mmu-miR-539-3p
- mmu-miR-466l-5p
- mmu-miR-106b-5p
- mmu-miR-466d-5p
- mmu-miR-3082-5p
- mmu-miR-93-5p
- mmu-miR-106a-5p
- mmu-miR-1224-5p
- mmu-miR-17-5p
- mmu-miR-3106-5p
- mmu-miR-20b-5p
- mmu-miR-3969
- mmu-miR-1188-5p
- mmu-miR-5110
- mmu-miR-329-3p
- mmu-miR-377-3p
- mmu-miR-1897-5p
- mmu-miR-149-5p
- mmu-miR-494-3p
- mmu-miR-3065-5p
- mmu-miR-503-5p
- mmu-miR-466k
- mmu-miR-1264-3p
- mmu-miR-669f-3p
- mmu-miR-1906
- mmu-miR-546
- mmu-miR-466i-5p
- mmu-miR-5126
- mmu-miR-381-3p
- mmu-miR-1195
- mmu-miR-362-3p
- mmu-miR-24-3p
- mmu-miR-667-3p
- mmu-miR-7b-5p
- mmu-miR-340-5p
- mmu-miR-20a-5p
